microRNA set: GO0003197 endocardial cushion development
Species: Mus musculus
Database: miEAA, miRWalk GO mature

microRNAs (8):
mmu-miR-324-3p mmu-let-7b-5p mmu-miR-9-5p mmu-miR-149-5p mmu-miR-7b-5p mmu-miR-24-3p mmu-miR-1a-3p mmu-miR-541-5p
